# REL (REL proto-oncogene, NF-kB subunit)

Organism: Homo sapiens
Source: ChEA3 tissue library, all tissues
Content: genes co-expressed with the factor in samples of this tissue

Co-expressed genes (300):
FAM241A, RPAP2, MIPOL1, FRK, CFLAR, KIAA1328, ASTN2, ATP9B, KYNU, NOPCHAP1, BLOC1S6, HLA-DQA1, SFT2D2, FAM228B, CCDC125, ADAMTSL3, INTU, CCDC122, TMEM212, NEDD4, CLN5, WDPCP, SULT1B1, HELB, TMEM45A,
TIGD1, CFAP69, FSIP2, ZC3H11D, CYSLTR1, MORC4, ASB3, WTIP, ERVW-1, AL023806.1, SHISA9, B4GALNT2, FBXO15, CYB5R4, ATXN3, ACOT11, MPV17L, SMG1, ODF2L, TMEM182, ADAM32, REXO1L1P, HTN1, XAF1, SZT2,
ALPK1, MTRFR, TCAF2, RILPL2, APOL4, DDHD1, FTO, CFAP54, FCRL5, NFKBID, ZNF37A, CYB5R5, ZNF471, ZNF445, APOL6, CIITA, CCDC169, ZNF670-ZNF695, RASEF, RP11-10O17.1, POLR2J3, PRDM2, TEX9, TTC7B, AP000769.1,
ASPA, AKAP13, SLFN12L, AP002962.1, TOGARAM2, PCDHA4, HNRNPA1P54, AKR1B15, SLC35E3, PCSK7, KPNA5, STK4, IKZF3, SPTLC3, INO80C, AGO3, XRCC2, RPS6KA5, FNBP1, ZSCAN30, KLRD1, ATP10B, SRD5A1, SOD2, KCNV1,
HIVEP1, SMG1P1, ITK, TET2, OLA1P3, IGFL4, RP11-153M7.3, DNAJC10, ZNF26, SP100, SPATA6L, TPH2, NXNL2, RP11-455G16.1, ZNF37BP, NR4A3, RP11-536C10.3, MCF2L2, MYORG, MYLK3, KCNE4, VPS13B, VPS13C, ARL17A, MDM4,
GBP4, NFAT5, ORC4, WHAMMP3, ABCC9, C15orf40, PEX26, RP11-307A17.2, HLA-L, EPPIN, RREB1, KAT6A, AC008072.1, CD83, PCSK5, ZNF280D, ATM, ANKLE2, NFKB1, DMAC2L, ANKRD36BP2, LINC02898, RP11-124L9.2, CCDC30, ARID1B,
MBD5, PDE12, DOCK8, PLEKHM1P1, ANKRD44, CLEC2D, MX2, TRIM56, GK5, C4orf36, GSTO2, CDKL5, TNFAIP8, POTEC, CHD2, SAMSN1, CHST12, MCTP2, ORAI2, ROCK1P1, DYNAP, LDHAL6CP, OPHN1, ABCA9, TRAPPC3L,
PEAK1, XRN1, FAM221A, MAB21L3, ALG11, SMG1P3, SYNE3, CYLD, TRAV24, NCKAP1L, TBC1D8B, C2CD3, DOCK2, ACSF3, AP4S1, RP11-47I22.4, GOLGA2P5, TEX35, EPC1, METTL21A, GNRHR2, POU5F2, ZBTB8B, RUNX3, BCL2,
ADGRE2, SMAD2, ZNF793, SLC12A6, TCEANC2, KCNMB1, EFCAB3, RNF125, PGBD2, RNF115, TMEM192, TRIM22, HTRA4, BCAS4, OTULIN, ZNF621, NFKBIZ, FGF13, ZNF519, CSPG4P12, ZNF267, IL21R, DPY19L2P2, SMG1P2, CCDC144A,
PTPRC, EP300, USP8, GRAMD4P3, GPR174, LRRC57, MYCBP2, ARAP2, RP11-437B10.1, PARP14, TRAF1, ZNF264, DNTTIP2, STK33, KCNK6, ZNF506, MCOLN2, TMC2, RNF213, ZBTB37, ZBTB25, DOCK10, PARP15, EYS, ITPR2,
TSLIG3C, ANKLE1, LHFPL5, RP11-749H20.3, RP11-484L7.2, TTC34, IKZF2, C5AR2, WHAMM, OPA3, ZNF101, DENND4A, CASP8, PCNX1, AC096921.2, C4BPB, RP5-1000K24.2, UNC80, ATP6V0A2, UTS2B, PPIAL4G, SNX29, ZC3H12D, RAD51D, EML6,
ARHGAP15, PKD1L2, ZNF891, HIVEP2, PARP8, N4BP2L2, JMJD1C, SMG1P4, STARD9, REV3L, ATXN7, TCTN1, ZKSCAN3, RP5-1063M23.3, ARHGAP28, LCP2, RNF19A, CA5A, CYP3A5, LY75, TAF8, RASGRP3, CNTRL, HIVEP3, PRKCH
